# positive regulation of inhibitory synapse assembly

Organism: Canis lupus familiaris
Source: Gene Ontology annotations
Aspect: biological process
Evidence codes: IEA electronic annotation

Any process that activates or increases the frequency, rate or extent of inhibitory synapse assembly.

Genes annotated directly (1):
- SEMA4A (semaphorin 4A): involved in, IEA

Identifier: GO:1905704
Synonyms: positive regulation of inhibitory synapse formation; up regulation of inhibitory synapse assembly; up regulation of inhibitory synapse formation; up-regulation of inhibitory synapse assembly; up-regulation of inhibitory synapse formation; upregulation of inhibitory synapse assembly
Parent terms: is a positive regulation of synapse assembly; is a regulation of inhibitory synapse assembly
Regulates: positively regulates inhibitory synapse assembly
